# mitochondrial phosphate ion transmembrane transport

Organism: Rattus norvegicus
Source: Gene Ontology annotations
Aspect: biological process
Evidence codes: IEA electronic annotation

The process in which a phosphate ion is transported across a mitochondrial membrane, into or out of the mitochondrion.

Genes annotated directly (1):
- Slc25a3 (solute carrier family 25 member 3): involved in, IEA

Identifier: GO:1990547
Parent terms: is a phosphate ion transmembrane transport
